Therapeutic Target Database, successful target

Drugs by highest clinical status
Approved: Aciclovir (modulator)

Function: Replicates viral genomic DNA. The replication complex is composed of six viral proteins: the DNA polymerase, processivity factor, primase, primase-associated factor, helicase, and ssDNA- binding protein. Additionally, the polymerase contains an intrinsic ribonuclease H (RNase H) activity that specifically degrades RNA/DNA heteroduplexes or duplex DNA substrates in the 5' to 3' direction. Therefore, it can catalyze the excision of the RNA primers that initiate the synthesis of Okazaki fragments at a replication fork during viral DNA replication.
Class: Kinase
Synonyms: VZV DNA polymerase catalytic subunit; ORF28
Gene: VZV ORF28
Target: Varicella-zoster virus DNA polymerase (VZV ORF28)
